Organism: Homo sapiens
Source: Enrichr library Rare Diseases GeneRIF ARCHS4 Predictions
Set type: genes associated with a disease
Resource: https://www.ncbi.nlm.nih.gov/gene/about-generif

Genes (200):
ABCD1, ABCG8, ACSL1, ACSM5, AGPAT3, ALAD, ALB, ALDH4A1, AMBP, ANGPTL3, ANK1, ANO6, ANXA11, AOX1, AP5B1, APOC1, APOC4-APOC2, APOH, ARAP1, ARG1, ARHGEF11, ARHGEF2, ASGR2, BCL2L1, BCL3,
BLVRB, BMP2K, C1RL, C2, C3, C4A, C8A, C8B, CD68, CEBPB, CERS2, CFB, CHST11, CHST15, CLCN7, CMTR1, CPB2, CREG1, CTDSP1, CTSA, CTSZ, CYP27A1, CYP2C9, CYP4F3, DNM2,
EHBP1L1, ELF4, EPB42, EPHX1, ERMAP, F11, F2, FBRS, FCGRT, FGA, FGL1, FOXO4, FURIN, GAA, GAK, GNAI2, GNS, GRINA, GRN, GUCD1, GYPA, H6PD, HBM, HCK, HEMGN,
HGD, HPR, IGF2R, IL13RA1, ILRUN, ISY1-RAB43, ITGAM, ITIH1, ITIH3, ITIH4, KEL, KHNYN, KIAA2013, KLF13, LAMP1, LASP1, LPIN2, LRP10, MAFG, MAN2B1, MAP2K3, MAP3K11, MAPKAPK2, MAT1A, MBL2,
MGAT1, MGAT4B, MINK1, MOB3C, MOGS, MPP1, MST1, MYO9B, NADK, NAGLU, NCF2, NCOA4, NPL, NR1H4, NUCB1, OGFR, ORM1, ORM2, OSBP2, PACSIN2, PAH, PBX2, PCK2, PICALM, PIM1,
PKLR, PLEKHM2, PLEKHO2, PLG, PLXND1, PNPLA6, POR, PPP6R1, PRKCD, PROC, PSAP, RAB35, RAB3IL1, RAB5C, RAPGEF1, RILP, RIPK1, RPS6KA1, RRBP1, RXRA, SBNO2, SDF4, SEC16B, SELENOP, SERPINA1,
SERPINF2, SIRPA, SLC15A3, SLC22A1, SLC25A37, SLC2A2, SLC36A1, SLC38A10, SLC66A2, SLC6A6, SLCO2B1, STAT6, STK11, STK40, STOM, STXBP2, SUPT6H, TAL1, TAOK2, TBC1D2B, TCIRG1, TFE3, TFR2, TGFB1, TGOLN2,
TLN1, TMBIM1, TMEM127, TMEM63B, TMT1A, TNFRSF1A, TNIP1, TOM1, TPCN1, TPP1, TRAPPC10, TRIM10, TRIM25, TSPO2, UGT2B7, UPF1, USP12, VASP, VNN1, VTN, WDR81, WDTC1, XK, ZDHHC5, ZSWIM8

Set: Beta-thalassemia
